GO term: negative regulation of synapse structural plasticity
Species: Homo sapiens
Database: Gene Ontology annotations
Description: Any process that stops, prevents, or reduces the frequency, rate or extent of synapse structural plasticity.
Identifier: GO:0051826
Synonyms: down regulation of synapse structural plasticity; down-regulation of synapse structural plasticity; downregulation of synapse structural plasticity
Parent terms: is a negative regulation of cellular component organization; is a regulation of synapse structural plasticity
Aspect: biological process
Evidence codes: IGI genetic interaction

Complexes and other annotated entities (1):
- Amyloid-beta protein 40/42 oligomeric complex: involved in, IGI with APP (occurs in hippocampal pyramidal neuron) PMID:17360908
